MH1 domain binding
Sus scrofa, Gene Ontology annotations

Binding to a MH1 (MAD homology 1) protein domain. The MH1 domain is found at the amino terminus of MAD related proteins such as Smads and can mediate DNA binding in some proteins. Smads also use the MH1 domain to interact with some transcription factors.

Identifier: GO:0035501
Synonyms: MAD homology 1 domain binding
Parent terms: is a protein domain specific binding
Aspect: molecular function
Evidence codes: IEA electronic annotation

Genes annotated directly (1):
- HMGA2 (high mobility group AT-hook 2): enables, IEA
